# ATP biosynthetic process

Organism: Homo sapiens
Source: Harmonizome dataset GO Biological Process Annotations 2025
Set type: biological process
Association: gene-biological process associations from curated gene annotations
Measurement: association by literature curation

The chemical reactions and pathways resulting in the formation of ATP, adenosine 5'-triphosphate, a universally important coenzyme and enzyme regulator. (Gene Ontology, GO_0006754)

Genes (25):
ATP5MC1, ATP5MG, LOC112694756, ATP5PO, ATP5F1A, ATP5ME, VPS9D1, ATP5PF, ATP5MF, ATP5MC3, ATP5F1D, ATP5PD, ATP5MGL, ATP5F1C, ATP5PB, PRKAG2, TGFB1, ATP5MJ, NUDT2, ATP5F1B, ATP5MK, COX11, ATP5F1E, ATP5MC2, SLC25A13

Link: http://amigo.geneontology.org/amigo/term/GO:0006754
